regulation of autophagosome maturation
Canis lupus familiaris, Gene Ontology annotations

Any process that modulates the frequency, rate or extent of autophagosome maturation.

Identifier: GO:1901096
Synonyms: regulation of autophagic vacuole fusion; regulation of autophagosome fusion
Parent terms: is a regulation of macroautophagy; is a regulation of organelle organization; is a regulation of protein-containing complex disassembly
Regulates: regulates autophagosome maturation
Child terms with annotated genes: negative regulation of autophagosome maturation (5); positive regulation of autophagosome maturation (4)
Aspect: biological process
Evidence codes: IBA biological aspect of ancestor; IEA electronic annotation; ISS sequence or structural similarity

Genes annotated directly (6):
- CLEC16A (C-type lectin domain containing 16A): involved in, IBA; IEA
- TECPR1 (tectonin beta-propeller repeat containing 1): involved in, IEA
- CLN3 (CLN3 lysosomal/endosomal transmembrane protein, battenin): involved in, IEA; ISS
- ATG12 (autophagy related 12): involved in, IEA
- ATG5 (autophagy related 5): involved in, IEA
- TBC1D25 (TBC1 domain family member 25): involved in, IBA; IEA

Further genes annotated to more specific terms (8):
CALCOCO2, PHF23, RUBCN, ADRB2, SMCR8, UBQLN4, FYCO1, TMEM39A
